positive regulation of developmental growth (GO:0048639)
Homo sapiens, miEAA, GO Annotations indirect mature

microRNAs (21):
- hsa-miR-6867-5p
- hsa-miR-567
- hsa-miR-197-3p
- hsa-miR-7856-5p
- hsa-miR-15b-5p
- hsa-miR-501-3p
- hsa-miR-7108-3p
- hsa-miR-223-5p
- hsa-miR-208b-3p
- hsa-miR-4325
- hsa-miR-502-3p
- hsa-miR-499a-5p
- hsa-miR-423-5p
- hsa-miR-335-5p
- hsa-miR-26b-5p
- hsa-miR-3658
- hsa-miR-297
- hsa-miR-208a-3p
- hsa-miR-511-3p
- hsa-miR-30c-5p
- hsa-miR-195-5p
